Organism: Homo sapiens
Source: miEAA, miRTarBase mature

microRNAs (38):
hsa-miR-1208, hsa-miR-125a-3p, hsa-miR-1291, hsa-miR-1304-3p, hsa-miR-181a-5p, hsa-miR-221-3p, hsa-miR-297, hsa-miR-328-3p, hsa-miR-3663-5p, hsa-miR-371a-5p, hsa-miR-371b-5p, hsa-miR-372-5p, hsa-miR-373-5p, hsa-miR-377-3p, hsa-miR-378a-5p, hsa-miR-3924, hsa-miR-3934-5p, hsa-miR-4290, hsa-miR-4423-5p, hsa-miR-4469, hsa-miR-4735-5p, hsa-miR-4762-5p, hsa-miR-505-3p, hsa-miR-567, hsa-miR-602,
hsa-miR-6131, hsa-miR-616-5p, hsa-miR-617, hsa-miR-6501-5p, hsa-miR-6505-3p, hsa-miR-6760-3p, hsa-miR-6775-3p, hsa-miR-6843-3p, hsa-miR-6848-3p, hsa-miR-6851-3p, hsa-miR-744-3p, hsa-miR-764, hsa-miR-8485

microRNA set: TMEM132B
